TAF13
Homo sapiens, miEAA, miRTarBase mature

microRNAs (63):
- hsa-miR-101-3p
- hsa-miR-103a-3p
- hsa-miR-107
- hsa-miR-1277-5p
- hsa-miR-1297
- hsa-miR-139-5p
- hsa-miR-142-5p
- hsa-miR-144-3p
- hsa-miR-15a-5p
- hsa-miR-15b-5p
- hsa-miR-16-5p
- hsa-miR-195-5p
- hsa-miR-26a-5p
- hsa-miR-26b-5p
- hsa-miR-3130-5p
- hsa-miR-3174
- hsa-miR-340-5p
- hsa-miR-3613-3p
- hsa-miR-3714
- hsa-miR-383-5p
- hsa-miR-424-5p
- hsa-miR-4252
- hsa-miR-4465
- hsa-miR-4482-5p
- hsa-miR-4484
- hsa-miR-4668-5p
- hsa-miR-4722-3p
- hsa-miR-4760-3p
- hsa-miR-4763-5p
- hsa-miR-4793-3p
- hsa-miR-497-5p
- hsa-miR-508-5p
- hsa-miR-5189-3p
- hsa-miR-548aa
- hsa-miR-548an
- hsa-miR-548ap-3p
- hsa-miR-548as-3p
- hsa-miR-548at-3p
- hsa-miR-548at-5p
- hsa-miR-548ay-3p
- hsa-miR-548t-3p
- hsa-miR-548v
- hsa-miR-5579-5p
- hsa-miR-5590-3p
- hsa-miR-5689
- hsa-miR-5694
- hsa-miR-5697
- hsa-miR-596
- hsa-miR-6512-3p
- hsa-miR-6720-5p
- hsa-miR-6727-3p
- hsa-miR-6768-3p
- hsa-miR-6792-5p
- hsa-miR-6808-5p
- hsa-miR-6838-5p
- hsa-miR-6849-3p
- hsa-miR-6893-5p
- hsa-miR-766-3p
- hsa-miR-7703
- hsa-miR-7705
- hsa-miR-921
- hsa-miR-940
- hsa-miR-96-3p
